Organism: Drosophila melanogaster
Source: Gene Ontology annotations
Aspect: biological process
Evidence codes: IDA direct assay; IMP mutant phenotype

Genes annotated directly (2):
- corolla (corolla): involved in, IMP PMID:24913682
- CG3168 (uncharacterized protein): involved in, IDA (happens during mitotic anaphase; occurs in FBbt:00059357) PMID:40744629

Further genes annotated to more specific terms (4):
- Kmn2 (kinetochore Mis12-Ndc80 network component 2)
- Ndc80 (Ndc80)
- Nuf2 (Nuf2)
- Spc25 (Spc25)

GO term: centromere clustering
The process by which centromeres/kinetochores become localized to clusters.
Identifier: GO:0098653
Synonyms: kinetochore clustering
Parent terms: is a chromosome localization; is a centromere localization
Child terms with annotated genes: meiotic centromere clustering (4)
